# Congenital Hand Deformities

Organism: Rattus norvegicus
Source: Rat Genome Database disease ontology annotations
Evidence codes: ISO sequence orthology

Alterations or deviations from normal shape or size which result in a disfigurement of the hand occurring at or before birth.

Genes annotated directly (11):
- Ep300 (EP300 lysine acetyltransferase): ISO from ClinVar PMID:25741868
- Pthlh (parathyroid hormone-like hormone): ISO from CTD PMID:20170896
- Pax3 (paired box 3): ISO from CTD PMID:14556253
- L1cam (L1 cell adhesion molecule): ISO from CTD PMID:7920660
- Adamtsl2 (ADAMTS-like 2): ISO from CTD PMID:18677313
- Ogt (O-linked N-acetylglucosamine (GlcNAc) transferase): ISO from ClinVar PMID:25741868
- Lmna (lamin A/C): ISO from CTD PMID:15996213
- Hoxa13 (homeo box A13): ISO PMID:9020844
- Tfap2b (transcription factor AP-2 beta): ISO from CTD PMID:10802654
- Sox9 (SRY-box transcription factor 9): ISO from CTD PMID:19639023
- Tp63 (tumor protein p63): ISO from CTD PMID:11462173

Further genes annotated to more specific terms (81):
- Arid1a (AT-rich interaction domain 1A)
- Arid1b (AT-rich interaction domain 1B)
- Arid2 (AT-rich interaction domain 2)
- Arsl (arylsulfatase L)
- Atp6v1b2 (ATPase H+ transporting V1 subunit B2)
- Atp6v1c1 (ATPase H+ transporting V1 subunit C1)
- Bcl10 (BCL10, immune signaling adaptor)
- Bhlha9 (basic helix-loop-helix family, member a9)
- Bicra (BRD4 interacting chromatin remodeling complex associated protein)
- Cdh1 (cadherin 1)
- Cdh11 (cadherin 11)
- Cdh3 (cadherin 3)
- Chd7 (chromodomain helicase DNA binding protein 7)
- Clcf1 (cardiotrophin-like cytokine factor 1)
- Cntnap1 (contactin associated protein 1)
- Crlf1 (cytokine receptor-like factor 1)
- Dchs1 (dachsous cadherin-related 1)
- Dlx5 (distal-less homeobox 5)
- Dpf2 (double PHD fingers 2)
- Eif4a3 (eukaryotic translation initiation factor 4A3)
- Ezh2 (enhancer of zeste 2 polycomb repressive complex 2 subunit)
- Fance (FA complementation group E)
- Fat4 (FAT atypical cadherin 4)
- Fbln1 (fibulin 1)
- Fgd1 (FYVE, RhoGEF and PH domain containing 1)
- Fgf16 (fibroblast growth factor 16)
- Fgfr1 (Fibroblast growth factor receptor 1)
- Fgfr3 (fibroblast growth factor receptor 3)
- Flna (filamin A)
- Galnt13 (polypeptide N-acetylgalactosaminyltransferase 13)
- Gdf5 (growth differentiation factor 5)
- Gigyf1 (GRB10 interacting GYF protein 1)
- Gjb2 (gap junction protein, beta 2)
- Hoxd13 (homeo box D13)
- Hyls1 (HYLS1, centriolar and ciliogenesis associated)
- Ints1 (integrator complex subunit 1)
- Kcnh1 (potassium voltage-gated channel subfamily H member 1)
- Kcnn3 (potassium calcium-activated channel subfamily N member 3)
- Kdm8 (lysine demethylase 8)
- Kif7 (kinesin family member 7)
- Klhl7 (kelch-like family member 7)
- Kynu (kynureninase)
- Lmbr1 (limb development membrane protein 1)
- Ltbp3 (latent transforming growth factor beta binding protein 3)
- Map3k7 (mitogen activated protein kinase kinase kinase 7)
- Met (MET proto-oncogene, receptor tyrosine kinase)
- Mgp (matrix Gla protein)
- Mid1 (midline 1)
- Mybpc1 (myosin binding protein C1)
- Myl11 (myosin light chain 11)
- Nod2 (nucleotide-binding oligomerization domain containing 2)
- Nog (noggin)
- Nsd1 (nuclear receptor binding SET domain protein 1)
- Ofd1 (Ofd1 centriole and centriolar satellite protein)
- Opa1 (OPA1, mitochondrial dynamin like GTPase)
- Pde4d (phosphodiesterase 4D)
- Piezo2 (piezo-type mechanosensitive ion channel component 2)
- Plin4 (perilipin 4)
- Prg4 (proteoglycan 4)
- Pth1r (parathyroid hormone 1 receptor)
- Rbbp8 (RB binding protein 8, endonuclease)
- Ror2 (receptor tyrosine kinase-like orphan receptor 2)
- Sall1 (spalt-like transcription factor 1)
- Sall4 (spalt-like transcription factor 4)
- Setbp1 (SET binding protein 1)
- Sh3pxd2b (SH3 and PX domains 2B)
- Smad4 (SMAD family member 4)
- Smarca2 (SWI/SNF related BAF chromatin remodeling complex subunit ATPase 2)
- Smarca4 (SWI/SNF related BAF chromatin remodeling complex subunit ATPase 4)
- Smarcb1 (SWI/SNF related BAF chromatin remodeling complex subunit B1)
- Smarcc2 (SWI/SNF related BAF chromatin remodeling complex subunit C2)
- Smarcd1 (SWI/SNF related BAF chromatin remodeling complex subunit D1)
- Smarce1 (SWI/SNF related BAF chromatin remodeling complex subunit E1)
- Sox11 (SRY-box transcription factor 11)
- Sox4 (SRY-box transcription factor 4)
- Specc1l (sperm antigen with calponin homology and coiled-coil domains 1-like)
- Tbc1d24 (TBC1 domain family, member 24)
- Tgds (TDP-glucose 4,6-dehydratase)
- Tpm2 (tropomyosin 2)
- Trps1 (transcriptional repressor GATA binding 1)
- Wnt7a (Wnt family member 7A)

Identifier: DOID:9004795
Synonyms: Congenital Hand Deformity
Parent terms: is a Congenital Upper Extremity Deformities; is a Hand Deformities
Child terms with annotated genes: acheiropody (1); hydrolethalus syndrome (2); tarsal-carpal coalition syndrome (1); Van Maldergem syndrome (3); cold-induced sweating syndrome (4); hand-foot-genital syndrome (1); ectrodactyly, ectodermal dysplasia, and cleft lip-palate syndrome 3 (1); Schinzel-Giedion syndrome (1); trichorhinophalangeal syndrome type III (1); Teebi hypertelorism syndrome (3); Catel Manzke syndrome (2); split hand-foot malformation 1 with sensorineural hearing loss (1); Fuhrmann syndrome (1); camptodactyly-arthropathy-coxa vara-pericarditis syndrome (1); brachydactyly type E1 (2); brachydactyly type E2 (1); camptodactyly-tall stature-scoliosis-hearing loss syndrome (1); Vohwinkel syndrome (1); Laurin-Sandrow syndrome (1); IVIC syndrome (1); distal arthrogryposis type 1 (5); distal arthrogryposis type 3 (1); DOORS syndrome (4); ectodermal dysplasia, ectrodactyly, and macular dystrophy syndrome (1); Eiken syndrome (1); otopalatodigital syndrome spectrum disorder (4); syndactyly type 8 (1); Aarskog syndrome (1); terminal osseous dysplasia (1); Weaver syndrome (2); Coffin-Siris syndrome (18); Growth Mental Deficiency Syndrome of Myhre (2); Triphalangeal Thumb (5); Distal Symphalangism (3); Synpolydactyly 2 (1); Metaphyseal Acroscyphodysplasia (1); Keutel Syndrome (1); Heart-Hand Syndrome, Slovenian Type (1); Complex Camptosynpolydactyly (1); Richieri Costa-Pereira Syndrome (1); Zimmerman Laband Syndrome (4); Holoprosencephaly, Ectrodactyly, and Bilateral Cleft Lip/Palate (1); Microcephaly with Mental Retardation and Digital Anomalies (1)
